Organism: Homo sapiens
Source: miEAA, miRTarBase mature

microRNAs (2):
hsa-miR-124-3p, hsa-miR-26b-5p

microRNA set: PRDM13
